Organism: Gallus gallus
Source: Gene Ontology annotations
Aspect: molecular function
Evidence codes: IBA biological aspect of ancestor; IEA electronic annotation

Genes annotated directly (4):
- DIMT1 (DIM1 dimethyladenosine transferase 1 homolog): enables, IEA; IBA
- METTL25B (methyltransferase like 25B): enables, IEA
- TFB1M (transcription factor B1, mitochondrial): enables, IEA; IBA
- TFB2M (transcription factor B2, mitochondrial): enables, IEA; IBA

GO term: rRNA (adenine-N6,N6-)-dimethyltransferase activity
Catalysis of the dimethylation of two adjacent adenine residues in a rRNA, using S-adenosyl-L-methionine as a methyl donor.
Identifier: GO:0000179
Synonyms: 18S rRNA dimethylase activity; dimethyladenosine transferase activity; S-adenosylmethionine-6-N', N'-adenosyl(rRNA) dimethyltransferase activity
Parent terms: is a N-methyltransferase activity; is a rRNA (adenine) methyltransferase activity
Child terms with annotated genes: 18S rRNA (adenine(1779)-N(6)/adenine(1780)-N(6))-dimethyltransferase activity (1)
